Organism: Candida dubliniensis CD36
Source: Gene Ontology annotations
Aspect: biological process
Evidence codes: IEA electronic annotation

Genes annotated directly (1):
- HOM6 (homoserine dehydrogenase): acts upstream of or within, IEA

Further genes annotated to more specific terms (14):
LYS4, LYS12, CD36_15360, ILV2, MET6, SAM4, BAT21, LYS1, ILV3, LYS2, LYS22, LYS9, MET2, CD36_24470

GO term: aspartate family amino acid biosynthetic process
The chemical reactions and pathways resulting in the formation of L-aspartate or any of the amino acids synthesised from it (L-asparagine, L-lysine, L-methionine, L-threonine and L-isoleucine).
Identifier: GO:0009067
Synonyms: aspartate family amino acid anabolism; aspartate family amino acid biosynthesis; aspartate family amino acid formation; aspartate family amino acid synthesis
Parent terms: is a amino acid biosynthetic process; is a proteinogenic amino acid biosynthetic process
Child terms with annotated genes: L-lysine biosynthetic process (6); L-methionine biosynthetic process (5); L-isoleucine biosynthetic process (3)
